Organism: Mus musculus
Source: MSigDB 2026.2.Mm, Mammalian Phenotype Ontology

Members (171):
Cyld Anxa1 Ptgs2 Wdr41 Icam1 Entpd8 Pglyrp1 Gpa33 Inava Dmbt1 Il18 Slc5a2 Il33 Runx3 Btnl2 Slc44a4 Nr5a2 Nfkb1 Klf5 Adamts18 Mmp7 Myd88 Slc9a8 Tcf7l2 Gfus
Tbx21 Nlrp12 Insr Ltb Col3a1 Ccr1 Ptprk Rnf186 Zfp148 Il6 Il23a Pls1 Fpr2 Adam17 Il6st Il10ra Tnf Cdh17 Fam3d Il22 Prkcd Arhgap17 Btk Lrba Cuedc2
Rasa1 Mir497 Rag2 Slc26a4 Akr1b8 Adamdec1 Il10 Ffar2 Il19 Tlr5 Ptgs1 Mbtps1 Tnip1 Tg St6galnac1 Tmem258 Sirt6 B3gnt6 Nlrp6 Mir139 Rigi Pycard Retnlb Ace2 Gatm
Ltbp4 Foxp3 Il2 Itgb7 Was Prkdc Fermt1 Abcc4 Ereg Abcb1a Atg16l1 Wipf1 Tnfaip3 Pglyrp2 Gimap5 Ccl28 Yipf6 Trim58 Crlf2 Tnfaip8l1 Dsg2 Jak3 Rorc Pglyrp3 Fndc4
Nod2 Clcnka Mep1a Aqp3 Tgfb1 Gnai2 Raph1 Il22ra2 Pglyrp4 Vdr Nrip1 Ccl3 Tktl1 Trp53inp1 Nfil3 Rnf20 Muc13 Sigirr Il2ra Muc2 Mir10b Tlr2 Nfe2l2 Fem1a Tlr9
Agr2 Tnfaip8 Camk2g Rc3h1 Esr2 Cebpe Myo1d Slc12a2 Tff3 Il17b Plg Trpv5 Ccr2 Oca2 Bpi Gcnt3 Il17a Yap1 Gpr35 Ahr Spink7 Tslp Nek8 Tigar Mst1
Il2rg Lypd8 Ern2 Misp Scgn Pip Nfkbid Il10rb Dnajc3 Tvp23b Zranb1 Smcr8 Rnase4 Smad3 Apoa4 Hoxa11os Il17re Gpr15 Nos3 Slc24a3 Fhip2b

Gene set: MP_LARGE_INTESTINAL_INFLAMMATION
local accumulation of fluid, plasma proteins, and leukocytes in the large intestine
Exact source: MP:0003304
